microRNA set: histone ubiquitination (GO:0016574)
Species: Rattus norvegicus
Database: miEAA, GO Annotations indirect mature

microRNAs (1):
- rno-miR-128-3p
